cadherincatenin
Homo sapiens, Harmonizome dataset GeneRIF Biological Term Annotations

Set type: biological term
Association: gene-biological term associations from literature-supported statements describing functions of genes
Measurement: association by literature curation

Genes (10):
- CDH1 (cadherin 1)
- CRYAB (crystallin alpha B)
- CTNNA1 (catenin alpha 1)
- CTNNA3 (catenin alpha 3)
- CTNNB1 (catenin beta 1)
- CTNND1 (catenin delta 1)
- LIMA1 (LIM domain and actin binding 1)
- LRRC7 (leucine rich repeat containing 7)
- MMP14 (matrix metallopeptidase 14)
- PAK4 (p21 (RAC1) activated kinase 4)
